# KLF17 (KLF transcription factor 17)

Organism: Homo sapiens
Source: ChEA3 tissue library, ovary
Content: genes co-expressed with the factor in samples of this tissue

Co-expressed genes (300):
GLP2R, GSG1L2, SSU72P6, CTD-2165H16.3, OSBPL5, SPINK6, SLC6A19, CT83, PCSK9, MAGEB2, OR1E3, CTC-295J13.3, TRIM40, MTCO2P20, RP11-342M1.6, SSTR1, RP11-758I14.2, RP11-775L16.1, RP11-1K3.1, RP11-779O18.2, KRT34, GSC2, RRM1, YBX1P5, RP11-339F13.2,
CD55, MTCO1P20, AC064853.3, CTD-2319I12.3, CCDC166, METTL15P3, RP11-248E9.7, IFNA11P, MAGEB3, CTD-2319I12.9, AC004231.7, BMP2, IL20, KRT43P, IFNA22P, GALNT2, MTCO3P20, SALL4P1, CGA, RP4-680D5.4, PDLIM1P2, OSBP2, AC016831.6, TMT1AP1, MYPN,
IL20RB, PAGE1, UBQLN1P1, AC114814.2, RP11-559N14.6, RP11-564A8.8, RP11-451H23.2, KRT17, MAGEA3, CBLL2, RP11-332P22.2, IFNA2, CPS1, OR10N1P, CCNB1IP1P1, KRT71, SNX33P1, RP11-641A6.5, TBC1D3P6, MAGEA1, C1QTNF6, ADAMTSL4, KRT128P, RP11-298A10.2, PRSS56,
PPP1R10P1, KRT90P, TMEM247, RP11-977G19.10, TMEM235, ALPI, RP11-748H22.1, MAGEA6, KRT82, RP1-172B20.6, AP006288.1, SMOC1, SEPHS2P1, AC140725.8, EPGN, BTF3P7, AC008746.10, CTAG2, OR5M14P, GKN2, IMMP1LP2, C10orf90, CLEC20A, NPAS4, GTF2F2P2,
C4BPB, RNASE13, NANOGP6, FRG2FP, FNDC3CP, CTNNA1P1, KRT73, RP1-144F13.4, DCAF13P2, BEST2, ALPK2, RP11-156P1.2, IGLL4P, RP11-470B22.1, CYP2G1P, FGFR3P1, KRT89P, PGAP2, TFAMP1, ACSL5, CA9, HAUS6P2, CHRNA10, IFIT1B, KB-1042C11.1,
AK3P4, IL17B, AC073621.2, RP11-515E23.1, KRT85, OR8D4, IFNA12P, LACTBL1, SNRPCP1, SLC25A20P1, MT4, AOC2, ZNF861P, CYP4F10P, SYCN, TULP2, AC016831.5, SNAPC5P1, SPDYE19P, XRCC6P1, OR8S1, CCDC34P1, RP11-153F5.2, CEACAMP3, TSEN15P1,
KRT31, RP11-407N17.2, TRIM10, MFSD12, RPS7P2, C10orf67, MCTP2, RP11-94D20.1, COX6CP18, OR10AH1P, OR5S1P, RP11-326C3.4, DKKL1P1, PRDX3P3, CSAG4, RP11-456N14.6, RAET1E, MTARC1, CIR1P3, GOT2P1, STRIP2, RP11-641A6.8, RGS2, COX4I1P1, UQCRBP3,
CRIPTOP2, TBC1D3P5, MC5R, DDX18P6, PSCA, RPL21P13, RP11-113D6.3, SLC12A3, OR10S1, DNAI2, C20orf141, KRT86, NDUFA5P8, KRT125P, KRT127P, HCG19P, KCND1, SPPL2C, AC016831.3, KRTAP12-1, RPL7AP3, GKN1, DIO2, KYNU, AC026954.6,
GPR32, TGFBR1, CSAG1, SEC61G, AF277315.13, RP4-743O11.1, RP11-20B24.3, PGBD4P3, RASD2, DNAJB3P, RP3-419C19.2, RP11-226F19.1, OTUD1, GAPDHP48, RP4-663N10.2, IFNA13, BECN1P2, RP11-431K24.2, RP11-1081L13.3, OR6M3P, XXBAC-BPG111L9.11, CABP2, CAPS2, MMD2, TMEM52B,
ABCG2, RP11-479A21.1, CTB-186H2.2, SH2D2A, KRTAP10-7, RP11-1259L22.2, CTD-2200P10.1, CT62, KRT75, COBL, RP3-419C19.3, RP11-5P18.11, CKAP2P1, CSHL1, PLSCR2, RP11-697E2.6, RP11-462B18.3, KRT18P17, RP11-212D19.4, RPL12P45, NPY4R2, LIMCH1, IFNWP2, MT-ND4L, ADAM5,
TINCR, IFNA8, IFNA5, POLA1, Z84721.4, AC152010.1, SSU72L4, TAS2R41, PDHA1, RFPL4B, THEM4, SRP9P1, VN2R9P, TRPC2, RP4-791C19.1, C11orf91, RP11-10G15.4, OR7C2, PLB1, RNF112, GPR62, KRT77, RP11-178C3.1, AL591704.9, PGK1,
RP11-10I6.2, LL0XNC01-39B3.1, ABCC2, SMPD4P1, RP11-227H4.1, MSGN1, RAET1G, HMG20B, AC243587.1, HMGN2P5, TRABD2A, AC063976.1, RP11-561C5.7, FBP2P1, TMPOP1, RP11-779O18.4, CTD-2568A17.1, RP11-959F10.5, RP1-273P12.1, CHCHD2P4, CCL2, RP11-203F10.1, CDYL2, RPS24P17, CTB-50L17.2
